# DACH1 (dachshund family transcription factor 1)

Organism: Homo sapiens
Source: ChEA3 tissue library, hematopoietic
Content: genes co-expressed with the factor in samples of this tissue

Co-expressed genes (300):
PPP1R27, BARX1, PGBD4P8, KCNQ3, AC083855.5, ZNF212, EEF1A1P5, ASS1, DLX5, TUBAP4, ANXA4, CTD-3074O7.7, OR7E35P, RP4-814D15.2, CFAP126, UQCRFS1P2, PHACTR3, CHST4, HOXA13, RP11-819M15.2, RP11-401E14.3, BMI1, SP9, ACSF2, CTA-246H3.8,
ROBO2P1, RP11-1134I14.6, ZIC2, ONECUT2, LILRA2, TMEM121B, CTC-575C13.3, CSMD3, EEF1A1P4, FAM221B, RNF150, RET, RPL23P2, WNT7B, SHOC2, PNMA6A, RP11-266K4.1, FLRT1, BARHL2, RP11-545J16.1, ADNP2, HMX3, RP11-568J23.7, ABHD17AP6, IL18,
UBE2G1, AC026954.6, NTSR1, RBMS2, AC010518.2, RP11-569A2.2, RPL23AP31, OR1F1, CYCSP5, EXOC3L4, ZNF497, RP4-798A17.5, RP11-479I16.2, HNRNPDP2, HNRNPCP1, SEH1L, CFAP58, RP11-378J18.6, DPY19L3, TSKS, TPT1P11, H2BW1, CFH, P2RX6P, HMX2,
GOLGA8M, RP11-407N8.4, VMP1, RP11-87N3.6, LRRC37BP1, ANKRD17, TRAV37, ADAM28, FIBCD1, PRKAA2, YTHDF2, BBS2, ZNF610, DCAF13P3, CTD-2593A12.3, CTD-2347I17.1, AC004074.4, CRYBB1, MRPL4, RP11-392P7.1, SMIM26, AC055876.1, COMMD3, CCDC62, OR2T4,
NDE1P2, RP11-752P2.2, DTNA, ZNF540, RP11-444E17.6, FAM111A, CD70, RPL21P108, ARSG, HSFY3P, SENP6, SOCS5P2, PCDHGB8P, RP11-578F21.10, RP11-1180F24.1, SPTBN1, RPL26P35, RPL23AP36, EIF4A2P2, OR7E87P, DDX3P2, MRPL35P2, TYSND1, RP11-269M20.1, SLC39A6,
ERN2, UBE2W, UBE2Q2P8, KLF12, KRT18P2, TOPBP1, CPNE3, HOXA7, ADK, RP11-378J18.10, ZBTB25, SLC7A9, SLC7A2, GPRC5C, CBX3P4, BCL11A, NUP58, FGF6, EEF1A1P22, FHIT, ZNF852, MCTP1, NIPAL2, GAPDHP59, HCG4P7,
AC073476.1, RP11-125O5.2, KRT18P60, SEC24C, PRDM13, WFDC2, RGPD5, ODAD2, KCNK3, CYCSP6, CTD-2015H6.2, RP11-385N17.3, PRELID2P1, AGXT, RP11-629O1.4, GUCY1B1, KIF19, HOXA3, TRGV4, POU2F1, AC132008.1, JAK3, GRIA1, ZNF521, CEP350,
RP11-15G8.1, PLPPR3, OLFM3, PHB1P5, HRH1, RBM46, LRGUK, LGR4, RP11-382M14.1, DNM3, MAS1, NKAIN2, RP11-464I4.1, SNX24, RP11-807E13.3, KIF3B, RPL41P2, ZC2HC1C, FAM90A26, ARSI, AKR1D1, THUMPD1, PRSS29P, GRM4, AC010677.5,
PIGR, CFTR, EIF3E, SAMD8, RP11-267M23.7, HS6ST2, NDUFAB1P1, TMPRSS11D, RPL30, NACAP6, C22orf15, RP11-390F4.2, HHATL, DLEU1, FBXO27, ARHGDIB, AMZ1, SATB2, RPL23, ASB4, RP11-255E6.5, SAP18P2, TXNRD2, RPL15P3, RP11-415D17.1,
DCAF13P1, MMRN1, RHOT1, TGFB1I1, ZNF140, CMTM8, RGN, HMGN2P31, RP11-697N18.3, SCYL2, APOC4-APOC2, S100A16, EEF1A1P7, DUOXA1, CFAP65, SYPL1, KCNT1, SOBP, NCAM2, BMP8A, DUSP19, SLC28A2, CABCOCO1, KIFBP, RB1CC1,
EGLN3P1, CTD-2063L20.1, RP11-407N17.3, CYCSP24, NPIPB11, RSPH6A, SNX33, PYGL, RP11-632K21.3, KIAA1671, RP1-278E11.3, TRMT10B, BPIFB5P, ID2, PANO1, ZNF100, ABCA1, RP11-347C12.3, RNF222, AASS, INPP4B, SLITRK5, CREG2, FRG1JP, B3GALT5,
EEF1A1P6, DPPA2P1, FAM90A11, HOXA1, TBC1D30, HEATR4, TWF1P1, GRAMD2A, TRPM4, PTK2, RP11-356O24.1, XPNPEP2, RBMXL1, PPP2R5C, LRG1, AC007919.18, ADAMTS7P4, GNA14, SLFNL1, UBE4A, MKRN9P, NKX2-2, EPB41L3, SLCO1B3, VSTM4
